Organism: Homo sapiens
Source: MSigDB 2026.2.Hs, Human Phenotype Ontology

Members (27):
ATP7A, BMPR1B, CHSY1, DHRS3, FGFR1, FGFR2, FGFR3, FLNA, FLNB, GDF5, GDF6, GLI3, HOXA13, LMBR1, MAP3K7, MKKS, MYH3, NALCN, NOG, OFD1, POR, RNU12, SMOC1, TBX4, TNNI2,
TNNT3, TPM2

Set: HP_TARSAL_SYNOSTOSIS
Tarsal synostosis. Synostosis (bony fusion) involving one or more bones of the tarsus (calcaneus, talus, cuboid, navicular, cuneiiform bones). [https://orcid.org/0000-0002-0736-9199]
Exact source: HP:0008368
